# Branchiootic syndrome

Organism: Homo sapiens
Source: Enrichr library Rare Diseases AutoRIF Gene Lists
Set type: genes associated with a disease
Resource: https://amp.pharm.mssm.edu/geneshot/

Genes (9):
EYA1 GLI3 KCNQ4 LMNA OTX2 SIX1 SIX5 SIX6 TEF
